BL8232 (TOP3A)
Homo sapiens, Harmonizome dataset NURSA Protein Complexes

Set type: protein complex
Association: protein-protein complex associations by identification of protein in complex recovered using IP-MS
Measurement: protein complex by immuno-precipitation followed by mass spectrometry

Genes (164):
ARHGEF7, RFC4, RBM39, HSPB1, RARS1, HDLBP, RPL6, PTBP1, BCAS2, EEF1G, PDS5A, HNRNPA1, HCFC1, PDCD10, GAPDH, C4B, RYK, RFC3, HNRNPR, SF3A1, CLASP2, RPL29, NOP56, DDX5, RFC2,
DDX46, RPL7A, ACTL6A, DSP, SMC3, EEF1A2, RPS8, HSP90AB1, DDX3X, RPS19, DDX21, RPL4, HNRNPK, PCBP1, ACTB, CPSF4, PBRM1, BLM, DHX9, COPZ1, ALYREF, H1-3, SLC17A1, H2BC10, U2SURP,
JPH4, SPATA13, EFCAB5, CCDC25, GIT2, RMI1, NAT10, SF3B1, EXOSC10, SFPQ, POLD1, SMC2, DDX17, GIT1, RIF1, HSPA5, VIM, PRDX1, EIF2S1, TGFB1, TCOF1, ACTC1, RPL13A, CDC5L, DYNLL2,
TUBA3E, RBM17, SF3B2, YWHAZ, CBX8, SYMPK, DKC1, RPS13, NUCLEOLIN, LMNA, RPS25, CLASP1, NUMA1, HSP90B1, USF1, HNRNPA2B1, AFF2, PRRC2C, NUDT21, HSPA4, RPA1, TUBB, LDHA, GTF2I, RPL7,
PARP1, EMG1, RPL19, TUBA1B, PAK1, EEF1A1, H1-1, ANKRD62, ALDOA, HSPA6, NDRG1, RPL8, HSPA8, SF1, RACGAP1, TOP3A, PCBP2, RBMXL1, RPLP0, TRIP13, TOP1, ENO1, PUF60, MAD1L1, FLYWCH2,
PAK2, DRG1, H2AC8, DIDO1, RANGAP1, SIN3A, HNRNPU, EPRS1, ANLN, PRPF40A, IARS1, CSTA, RPL18, SPAG5, ARHGEF6, USP7, NPM1, MATR3, EXOSC6, EIF4A3, LILRB2, HRNR, EIF4A2, TUBA4A, HSPA1B,
CCAR2, H1-10, POLR2H, KIF23, USF2, DDX42, SF3B3, KHDRBS1, MKI67, ARHGEF2, DDB1, TOP2A, HSP90AA1, TOP2B
